Gene set: PC(15:0/16:0)
Species: Homo sapiens
Database: Harmonizome dataset HMDB Metabolites of Enzymes
Link: http://www.hmdb.ca/metabolites/HMDB07935
Set type: metabolite
Association: protein-metabolite associations by manual literature curation
Measurement: association by literature curation

Genes (77):
PLA2G3 ATP8B1 PLA2G2C PLTP ATP9A CEPT1 LCAT PLA2G4D APOA5 CLC LPCAT2 ATP11B PTDSS1 PLA2G15 PCYT1B ATP8B2 PITPNM1 PLB1 PITPNM3 PLCD3 PLA2G12A ATP10B PLSCR5 PLA2G5 PLA2G4E
ATP8A2 PLD2 PITPNM2 PITPNA PLD4 ATP8A1 PLA2G4B SGMS2 ATP11A PEBP4 LRAT PLA2G2F PLD1 PLA2G1B PLA2G2D SGMS1 PLD3 ATP10A ATP11C LYPLA2 PLSCR3 PCTP PLSCR4 PLA2G4C LPCAT1
PNPLA6 PLSCR2 PEBP1 PLA2G2E SCGB1A1 ABCB4 PLA2G12B PLA2G4A LYPLA1 PLA2G10 PLSCR1 ATP8B4 MOGAT2 PEMT PLD6 PLA2G6 PCYT1A PLA2G2A BDH1 ATP8B3 CHPT1 PLA2G4F ATP10D CHKA ARFGAP1
LPCAT3 PITPNB
